Organism: Homo sapiens
Source: Harmonizome dataset GeneSigDB Published Gene Signatures
Set type: PubMedID
Association: gene-PubMedID associations by PubMedID of publication reporting gene signature
Measurement: association by data aggregation

Genes (57):
- ADGRL3 (adhesion G protein-coupled receptor L3)
- TNC (tenascin C)
- SLIT2 (slit guidance ligand 2)
- LHFPL6 (LHFPL tetraspan subfamily member 6)
- PEG3 (paternally expressed 3)
- CYB5R3 (cytochrome b5 reductase 3)
- TRPS1 (transcriptional repressor GATA binding 1)
- MYO1D (myosin ID)
- SBK1 (SH3 domain binding kinase 1)
- GCK (glucokinase)
- AKAP13 (A-kinase anchoring protein 13)
- NDRG4 (NDRG family member 4)
- SULF2 (sulfatase 2)
- ELOVL6 (ELOVL fatty acid elongase 6)
- VPS13B (vacuolar protein sorting 13 homolog B)
- INHBA (inhibin subunit beta A)
- ARHGAP18 (Rho GTPase activating protein 18)
- WIZ (WIZ zinc finger)
- DST (dystonin)
- B3GALNT1 (beta-1,3-N-acetylgalactosaminyltransferase 1 (Globoside blood group))
- SERPINB5 (serpin family B member 5)
- DSG2 (desmoglein 2)
- BLNK (B cell linker)
- SH3BGRL (SH3 domain binding glutamate rich protein like)
- UNC13B (unc-13 homolog B)
- KRT14 (keratin 14)
- ZBTB20 (zinc finger and BTB domain containing 20)
- ITGB4 (integrin subunit beta 4)
- RBMS1 (RNA binding motif single stranded interacting protein 1)
- ADAMTS1 (ADAM metallopeptidase with thrombospondin type 1 motif 1)
- ADK (adenosine kinase)
- IRF6 (interferon regulatory factor 6)
- GAB2 (GRB2 associated binding protein 2)
- HS2ST1 (heparan sulfate 2-O-sulfotransferase 1)
- EPS15 (epidermal growth factor receptor pathway substrate 15)
- H3-3B (H3.3 histone B)
- CACHD1 (cache domain containing 1)
- PLAGL1 (PLAG1 like zinc finger 1)
- LRRC8D (leucine rich repeat containing 8 VRAC subunit D)
- TBC1D5 (TBC1 domain family member 5)
- RASAL2 (RAS protein activator like 2)
- NGFR (nerve growth factor receptor)
- BDKRB2 (bradykinin receptor B2)
- CDCP1 (CUB domain containing protein 1)
- CCN1 (cellular communication network factor 1)
- WNT10A (Wnt family member 10A)
- ARL15 (ARF like GTPase 15)
- FOXF1 (forkhead box F1)
- SETD5 (SET domain containing 5)
- PTHLH (parathyroid hormone like hormone)
- CCBE1 (collagen and calcium binding EGF domains 1)
- AP1M2 (adaptor related protein complex 1 subunit mu 2)
- FZD3 (frizzled class receptor 3)
- ST14 (ST14 transmembrane serine protease matriptase)
- USP34 (ubiquitin specific peptidase 34)
- AREG (amphiregulin)
- TMC4 (transmembrane channel like 4)

Gene set: 19395651-TableS2b
Study: PMID:19395651
Link: http://genesigdb.org/genesigdb/signaturedetail.jsp?signatureId=19395651-TableS2b
